Organism: Homo sapiens
Source: Harmonizome dataset DisGeNET Gene-Disease Associations
Set type: disease
Association: gene-disease associations curated from genetic association studies
Measurement: genetic association by data aggregation from genome-wide association and other genetic association studies

Genes (37):
- ABR (ABR activator of RhoGEF and GTPase)
- ACVR1 (activin A receptor type 1)
- AR (androgen receptor)
- BCL2 (BCL2 apoptosis regulator)
- BRAF (B-Raf proto-oncogene, serine/threonine kinase)
- CD276 (CD276 molecule)
- CD44 (CD44 molecule (IN blood group))
- DLL3 (delta like canonical Notch ligand 3)
- EGFR (epidermal growth factor receptor)
- ESR1 (estrogen receptor 1)
- ESR2 (estrogen receptor 2)
- FGFR1 (fibroblast growth factor receptor 1)
- HEY1 (hes related family bHLH transcription factor with YRPW motif 1)
- HEY2 (hes related family bHLH transcription factor with YRPW motif 2)
- HGF (hepatocyte growth factor)
- HIF1A (hypoxia inducible factor 1 subunit alpha)
- HOXD8 (homeobox D8)
- KDR (kinase insert domain receptor)
- KIAA1549 (KIAA1549)
- KIT (KIT proto-oncogene, receptor tyrosine kinase)
- KRAS (KRas proto-oncogene, GTPase)
- LATS1 (large tumor suppressor kinase 1)
- LATS2 (large tumor suppressor kinase 2)
- MBP (myelin basic protein)
- MET (MET proto-oncogene, receptor tyrosine kinase)
- MMP3 (matrix metallopeptidase 3)
- MMP9 (matrix metallopeptidase 9)
- NCOA3 (nuclear receptor coactivator 3)
- NDRG1 (N-myc downstream regulated 1)
- NF1 (neurofibromin 1)
- NOTCH1 (notch receptor 1)
- NOTCH2 (notch receptor 2)
- NTRK2 (neurotrophic receptor tyrosine kinase 2)
- PTEN (phosphatase and tensin homolog)
- PTPN11 (protein tyrosine phosphatase non-receptor type 11)
- SGSM3 (small G protein signaling modulator 3)
- TP53 (tumor protein p53)

Gene list: Juvenile Pilocytic Astrocytoma
Link: https://www.disgenet.org/browser/0/1/0/C0280783
